Organism: Rattus norvegicus
Source: Gene Ontology annotations
Aspect: biological process
Evidence codes: ISO sequence orthology; ISS sequence or structural similarity

Genes annotated directly (1):
- Rad50 (RAD50 double strand break repair protein): involved in, ISS; ISO

Further genes annotated to more specific terms (4):
Ankle1, Blm, Mlh1, Terf2

GO term: regulation of mitotic recombination
Any process that modulates the frequency, rate or extent of DNA recombination during mitosis.
Identifier: GO:0000019
Parent terms: is a regulation of DNA recombination
Regulates: regulates mitotic recombination
Child terms with annotated genes: regulation of telomere maintenance via recombination (1); negative regulation of mitotic recombination (4)
